# autonomic nervous system disease

Organism: Homo sapiens
Source: Alliance of Genome Resources disease annotations
Evidence codes: IAGP association of genotype and phenotype; IEP expression pattern

A peripheral nervous system disease that is located in the autonomic nervous system.

Associated genes (2):
- GIP (gastric inhibitory polypeptide): marker, IEP PMID:18376350
- NFASC (neurofascin): implicated, IAGP

Further genes annotated to more specific terms (36):
AMBRA1, APTX, ATP2B3, ATXN2, ATXN2L, ATXN7, ATXN7L1, ATXN7L2, BDNF, COQ2, DBH, ELP1, ELP3, FAS, HSPA5, IGF2, KLK6, LBX1, MIR499A, MIR96, MT3, MYO1H, NUP62, PDE10A, PHOX2B,
SCN9A, SLC1A1, SLC6A2, SLC6A3, SLC6A6, SNCA, TBP, TBPL1, TBPL2, TLX3, VAC14

Identifier: DOID:11465
Synonyms: ANS (autonomic nervous system) diseases; ANS Disease; ANS diseases; Autonomic Central Nervous System Diseases; Autonomic Disease; Autonomic Diseases
Parent terms: is a peripheral nervous system disease
Child terms with annotated genes: congenital central hypoventilation syndrome (5); paroxysmal extreme pain disorder (1); autonomic neuropathy (1); Primary Dysautonomias (29)
